SAMD9L-related spectrum and myeloid neoplasm risk
Homo sapiens, GenCC gene-disease validity submissions

Identifier: MONDO:1060111

Genes (1):
- SAMD9L (sterile alpha motif domain containing 9 like): definitive (autosomal dominant, ClinGen) PMID:24029230 PMID:27259050
